Organism: Homo sapiens
Source: Harmonizome dataset Pathway Commons Protein-Protein Interactions
Set type: interacting protein
Association: protein-protein associations from low-throughput or high-throughput protein-protein interaction data
Measurement: association by data aggregation

Genes (58):
ACTA2 ACTB ACTG1 ACTN2 ACTN3 ANKRD18A APP ATP5F1A BANK1 CALM1 CBL CEP250 CHRNA7 DES H1-0 H1-2 H1-3 H1-6 H2AC13 H2AX H2BC5 H4C6 HNRNPA2B1 HNRNPC KRT17
KRT18 KRT8 LMNA MYH11 MYH13 MYH2 MYH3 MYH7 MYH9 MYL12A MYL3 MYLK2 NPM1 PPP2R2A RALY RIMS2 RPS3 RYR1 SRI TGIF2LY TNKS2 TPM1 TSC2 TTN TUBB2A
USP42 VASP VIM YWHAE YWHAG YWHAH YWHAQ YWHAZ

Set: CACNA1S
calcium channel, voltage-dependent, L type, alpha 1S subunit. This gene encodes one of the five subunits of the slowly inactivating L-type voltage-dependent calcium channel in skeletal muscle cells. Mutations in this gene have been associated with hypokalemic periodic paralysis, thyrotoxic periodic paralysis and malignant hyperthermia susceptibility. [provided by RefSeq, Jul 2008] (NCBI Entrez Gene Database, 779)
Link: http://www.ncbi.nlm.nih.gov/gene/779
